Organism: Homo sapiens
Source: DisGeNET, curated associations
Class: Disease or Syndrome

Associated genes (5):
- AIPL1 (AIP like 1 HSP90 co-chaperone): score 0.43; GENOMICS_ENGLAND; 1 papers
- UNC119 (unc-119 lipid binding chaperone): score 0.31; GENOMICS_ENGLAND; 0 papers
- NUMB (NUMB endocytic adaptor protein): score 0.30; GENOMICS_ENGLAND; 1 papers
- WASF3 (WASP family member 3): score 0.30; GENOMICS_ENGLAND; 1 papers
- TLCD3B (TLC domain containing 3B): score 0.30; GENOMICS_ENGLAND; 1 papers

Disease: Cone-Rod Dystrophies
UMLS: C4085590
